# amelogenesis imperfecta type 1J

Organism: Xenopus tropicalis
Source: Alliance of Genome Resources disease annotations
Evidence codes: IEA electronic annotation

An amelogenesis imperfecta that has material basis in homozygous mutation in the ACPT on chromosome 19q13.

Associated genes (1):
- acp4 (acid phosphatase 4): implicated via orthology, IEA based on ACP4 (Hsa)

Identifier: DOID:0080953
Synonyms: ACP4-RELATED CONDITION; AI1J; Amelogenesis Imperfecta Type IJ
Parent terms: is a autosomal recessive disease; is a amelogenesis imperfecta
